Organism: Homo sapiens
Source: Harmonizome dataset Allen Brain Atlas Prenatal Human Brain Tissue Gene Expression Profiles
Set type: tissue
Association: gene-tissue associations by differential expression of gene across tissues
Measurement: gene expression by microarray

High expression (1642):
UFSP1 INKA2 UPK2 KRTAP2-3 ALPP PDXK LOC100128364 RNF207 P2RX3 RRH HNF1A-AS1 RTBDN DGCR5 CRYBB3 LZTR1 DCAF12L2 PRPF4 PSORS1C2 WT1-AS USP17L25 ADA2 LRRC31 ADRA1A IRX1 PLA2G10
RASIP1 IL2RB ACKR5 KAAG1 UCN3 PAX1 TMEM191B NME3 WDTC1 ERN2 CYB5R3 LINC00319 KRTAP10-12 PRB4 KCNAB2 ZNF771 PRRT1 MYOG EXOC3L4 KRTAP6-2 SMTNL1 BMP15 LCE3E GNG13 LCE1C
NOVA2 VGF PLAC4 LCE6A ZBTB47 FCER2 GAS8-AS1 PPP1R15A HMGCS2 BIN1 ZNF646 OSTN DLGAP3 KRTAP6-1 CXCL3 NKX2-3 LRRC41 B3GNT6 SEMG2 MEGF8 BAAT SCGB1A1 GJD3 GPR25 LYNX1
XIST DEXI MUC2 MIER2 CCDC70 MAFG-AS1 CNKSR1 TNXB WFDC8 VWA7 PP14571 XCR1 GPR153 NGLY1 CSDC2 RHBDD3 CIMIP2A SSTR3 MYADM ARL11 DUX4L3 ZNF814 TMEM72 ALDOA NCKAP5L
IQSEC2 ADARB2-AS1 ENO2 GLIS2 LOC100128288 RBAKDN TSPAN10 PRAF2 FAM219A CAMTA2 CCHCR1 KRT81 COX6A2 LOC100129852 TBATA AVPR2 VSIG10L SLC5A2 FAM47C DISP1 KRTAP2-1 PRB3 MUC6 SLC22A17 SNPH
ZNF623 MFAP3L TRIM62 PNPLA2 RAB1B DCST2 TMEM277P CIMAP1D ADGRD1 DUX4L15 RNF126 MRPL2 INAVA MIB2 RARA FTH1P20 TTBK2 ICOSLG NDUFB2-AS1 TICAM1 JAK3 MAS1L OR5K4 GGT1 BSPRY
CYP11B1 ATP8A1 VAT1L TMEM114 RASD2 LACC1 SYNE3 GGT5 ZBTB7C-AS2 GGT3P PYY2 TRIM29 FGD1 LRRC26 INAFM1 EXOC3L2 LGI3 NKX1-2 MUC3A DRD2 LYLDT1 TCL6 TBXT LCE2D OCEL1
NHERF2 DACT2 FBRS BRD3OS CDK5R2 TPTEP1 AQP5 COL27A1 CEND1 GNRH2 NUDT17 CHRNB2 AP1G2 PLA2G12B LOC100131582 C11orf42 ZFPM1 MLN PRR21 NKX2-5 PTPN5 PNKD CHAD MAP1LC3A SNX22
PRR27 AMTN BMP8B CPA5 MGAT5 SLC38A8 ZNF648 MSLN PPP1R3E SHISA7 LOC113230 TBC1D10B HGC6.3 CIMIP7 TARM1 SLC12A9 LENEP PDLIM4 LINC00598 ASB16-AS1 CENPB PEX26 AARS1 TEX44 NUDT8
ALPG SNCG PRDX3 FLJ22184 OR4D2 KCNV2 UMOD PLBD2 UNC13D SPN QPCTL WFS1 VPS9D1 ADRA1D PADI4 PRDM11 TMEM175 DMWD MMP17 CTRB2 CLEC4M IQSEC3 SPSB2 RNF167 RAPSN
ARTN LOC554207 INSL3 BNIP3 ORMDL3 LOC100127886 TTC9B IRX4 FAM43B LINC02897 G0S2 KCNN4 IFNL2 CCL22 SMIM22 OR8B8 CKMT1A OR2W5 BCAM GPR17 ADAM33 LCE4A STRN4 EPHA2 GAB4
FAM50B OR10H2 TAAR6 CALCA KLK2 LOC100128843 KRTAP2-4 ODAD1 RILP CD37 SLC25A47 HOXB5 OR13C4 RENBP DLX3 DUOXA1 SYPL2 FLJ12825 ASPG NRSN2 GRINA OR1F2P TBC1D3P5 POMZP3 CD7
RHOB HAAO SMAD7 LIME1 SLC48A1 PTMS MIR22HG GOLGA6L2 OR1E1 HLA-K ADAMTSL4 MATCAP2 TMEM229B PNMA8B FHIT FOXS1 GJB3 HTR3C OLIG1 NXNL1 SLC6A17 OR2V2 LCE1E MINK1 GOLGA2P11
TP73 WDR87 PRSS48 R3HDM2 HSPC081 ANKRD65 MRPL52 OR2T12 GJA4 KATNB1 OR5L2 IFITM5 LBX2-AS1 CNTNAP1 IFNL3 SYP OLMALINC GPR3 CTRC RALGAPB ELMOD2 ASPHD1 LARGE2 DUSP8P1 MTSS2
PTH1R IGHG2 SLC14A2 CACNB1 VWCE BRF1 OPRL1 LOC100130264 A4GNT DUOX1 LOC440570 PATL1 WDR81 CD300LB GPR37L1 PNMA5 SMR3A CCL21 ILRUN TMEM150B ARHGAP4 SLC7A4 TRIM47 KLF14 FCHO1
ZNF579 RCVRN LTBR ATP13A2 PRR22 KRTAP10-2 CROCCP3 ASB4 LYPD3 WFDC12 SPRR2E SLC9A5 GLP2R CACNG4 FBXL14 SOCS1 MESP2 AFAP1L2 MAST1 BRINP1 MBD3L3 DCLK2 DUSP15 LBX1-AS1 LOC727983
PRRT4 MANEAL ASB16 LINC00545 HMX3 NEU3 CDKN1A H1-7 CORO6 ERCC2 HTRA4 ALDOC TOM1L2 MED9 SPRY4 ZNF575 TMEM132E COX6B2 OLIG2 RTN4R LOC100128922 TMEM119 KRT28 OXER1 FGF3
SHISA4 EPB41L2 CCL24 GBP3 FZR1 GPR142 PAX4 TAFA5 KIF12 DUSP8 TGIF2LY TGIF2LX KLK3 OCSTAMP LY6G5C FAM90A27P CDYL2 PRSS53 ARHGEF37 KRTAP10-10 POLR1HASP C21orf58 DBH CNR2 BMP10
CDK18 SHANK2-AS3 CSPG4 RPL23AP64 SP7 SLC36A3 DEGS1 SPO11 PVRIG PTGER2 TRPC2 VAMP1 FTMT KNDC1 EGR1 WDR37 CAPN10 RANBP17 PDE4C GPR84 CST5 PCK1 TMSB4XP8 UCN2 TTC7B
NEUROG3 OR7G2 VASN MEFV COL9A2 MYRF S1PR3 MARF1 RHBDL1 TRIM64EP VSIR SPTAN1 BHLHE23 SOX10 GSX1 CABP5 RGS11 PTPRN2 NAGLU MDFI KCNJ4 TNP2 MAPK8IP2 FAM86C2P UTS2R
ARVCF GRM2 RUNX1 BEST2 PCYT1B PPP1R3D EML3 TAS2R39 CSHL1 SAA2 SPTSSA KRTAP19-8 MBOAT7 LHB ARHGAP33 SERHL2 SPPL2B GPIHBP1 SDK2 DIPK1B RXRB PITX3 TLDC2 USH2A KCNH6
B3GAT1-DT LOC100129455 TBKBP1 LGALS3BP ADM2 SLC22A20P KRTAP27-1 AOC1 LMOD1 TCOF1 CCNP TSHB CHST13 IGFALS TMPRSS6 FAM138F TSPYL2 HIVEP3 RNF216 UPK3A CHIA STK11 ZMIZ1 LHFPL5 GFRA4
PLEC ZNF362 CMIP NPFF WFDC13 LRRN2 SYT12 TBX5 SPATA2L RAB40A CRTC1 P2RY8 PAX2 IL21R GBA3 SLFN12L KRTAP1-4 ADAM29 GAL3ST1 SLC52A1 HOXB4 HOXA4 ZBTB11-AS1 CXorf65 GDF11
APCS CACNA1A RNF5P1 SRY MAPK3 LOC100129104 ZNF580 SCUBE1 RBPJL ATP6V1G2 MAGEB1 CD4 HOXA3 CT62 DCST1 MYO9B FERD3L TRIM51 APOA1 HSPB6 OR6Y1 EMC10 CREB3L1 TBC1D5 CD6
OR8I2 FOXB1 AQP7P1 OR1J4 KRT9 TUT1 SLC30A3 ACVRL1 LRRC63 MRGPRX1 LY9 TUBA4A OR2T6 CCDC120 ASB18 DKFZp434L192 LINC00479 TMEM151B DRD4 MAP1S LINC02381 TRPM4 PCBD1 KNG1 AMER1
LOC644172 KRT14 OTUD6A KIF5A CALCR KRTAP5-9 BEX5 UBTFL1 GFRA3 BEST4 WFDC10B LCE1D PLCXD2 LINC00608 CIMAP1C OR2B11 MRPL46 C5orf58 PHLDA3 APOE RUNX1-IT1 GPER1 FAM215A TEDAR LOC284009
OR4F3 CD79A TMEM51 LCK GPX2 SEMA4G SUSD2 ZNF496 TSNARE1 RGCC CHRNA4 SPATC1L EPHX3 MRGPRD ANKRD9 MAB21L3 KIF1A LPAR5 SLC30A10 SLC29A2 OR52A1 NKD2 KDSR ANHX NPW
PRLH POLR2A OPA3 LIMK1 OR2T33 SLC25A22 VCF1 LINC02914 SLX4 SPOCD1 PPP1R1C PRPH PCDHGA9 CD177 DEFB129 MLXIPL HBG2 GUCA2A ZBTB26 KRTAP10-3 LINC00852 CSNK1G2 PHETA2 GPSM3 SYDE1
URAD EXOC3L1 LOC100240734 VEGFB PRR25 SOWAHA HELZ2 MLNR SLC38A3 DZIP1 LAMP5 ASL RAET1K SLC22A23 MAGEB16 ATXN7L2 GPR78 TMEM201 AGBL3 CACNG8 PGAM4 SCGB2A2 KRTAP5-1 CXCR3 SCAP
UPK3B PYGB MGAT4D HES4 CYP3A43 NLRP9 SEC14L4 ZNF157 PDGFB RNASE13 FOXC2 ZNF175 TMEM255A C2CD4A GPR119 TFAP2E CDX1 LSR RORC PPDPF HSDL2-AS1 NUDT6 RTN4RL2 ESPN TRIM35
DNAJC5G RAMP2 SMIM10L2A LCP1 CTXN1 PTPN22 ZNF707 NR5A1 PYGM LINC00957 NOD1 PRSS58 UNKL GGT2P CASP16P OR2M1P AJAP1 GFRAL MAMSTR CACNG5 SLC25A40 OSBPL7 PTPA SFTPC GORASP1
LOC155060 MGC16275 TIMM50 HS6ST2 LBX1 KCNS1 DNAAF8 CNGB1 RGS4 PLA2G5 MT1M XYLT2 GGTLC2 JADE3 PPFIA4 TNFSF12 OR5B21 CDC42EP5 NFASC SV2C SHFL OR10G2 RPUSD1 LOC440934 ANKMY1
ADRA2B LOC613038 PCDHGC4 TEX56P LOC100132306 ADCYAP1R1 SNCB TMEM214 EVX1 IGLON5 NEFH CSF1 CDC42EP2 SPINK7 NUMBL NPB FZD9 SOX18 GFM2 AIFM2 VGLL3 PSG9 KIR3DL1 ERVV-1 SCARF2
RHBDF1 ZMYND15 TM7SF2 PLA2G15 PACSIN1 CACNA2D4 NR4A1 KLK14 C9orf50 MYPOP FXYD7 SLC6A2 GPAT2 SPOCK2 IRF9 C22orf46P SFMBT2 PPP6R1 IFI27 HSPBP1 SKAP1 STARD7-AS1 CSF3R TNS1 TMEM191C
HOXD3 LOC729173 CPEB1 BMP3 CACNA1E HNF1B MYOD1 DACT3 CEMP1 FSCB CALY CRYBA2 HLF TLX1 RNPS1P1 SERPINF2 PTPRH F2 LAMP1 KCNK15 GAREM2 CHGB UGT2A1 BSCL2 CLEC11A
INPP5D LINC01002 OR2Z1 PZP PROC DBF4B UPB1 MYRF-AS1 CTRB1 TNK2 CCRL2 GPI PLA2G4F NKX3-1 KLK4 FOXL1 DCAKD OIP5-AS1 KRTAP23-1 FGF7 UTS2 OTUD5 LRRC32 TMEM191A DDIT3
COL10A1 FGF7P3 TMEM38A GNL3L TDRD10 FLOT2 ZNF524 LYPD5 GJB7 MT1E ENGASE TRPV2 TP53INP2 TMEM239 CSN1S2AP NPAS3 ABCG4 OR5F1 CT47A11 VSIG1 HOXA11 TMEM95 ARHGEF25 SMCR5 ALPI
VN1R64P SIGLEC15 ATP10A TAAR5 LRRK1 KCNE5 TH HOXA6 IGFL2 CSH1 PRSS16 POLM CCNQP1 SH3PXD2B OR5V1 CATSPERT MRGPRE SH3BGRL3 PLA2G2A OMG LONRF3 PPL XKR6 BICDL2 HS3ST3A1
ZNF324B KIAA1143 ANKRD33 SLC24A2 FCER1G THAP8 SLC1A7 ZFR2 CXCL17 VCY ATP5F1D SLC6A12 DLX4 ECH1 FLJ13224 IFI6 JOSD2 HOXB2 PIGQ ARHGAP32 EPOP RPS6KA4 PELP1 PLPP7 TULP2
RHOF RHPN1 SYT17 CYP2B6 BICRA MYH14 HAMP SLC26A11 CTBP1 SLC26A9 CD8B PTCHD1 BNC1 SLC25A48 CNFN CXCR5 C3orf85 EPM2A ESYT3 PRSS2 GSTT2 CCDC87 NOP56P2 LOC729680 CAMK2N2
DIO3 CBX7 FADS6 GRPR ZNF385A RGPD4-DT TTLL8 LOC100240735 SCGB1C1 PRR4 TMEM179B ACSF2 SIRPB2 MUC21 FITM1 KCNK13 CCR10 SSC4D SCGB3A2 SLC5A10 SYCE1L CKMT1B OR6K2 STRC INSYN1
LIPH TPSD1 TNFRSF13C ZDHHC8 DGKQ CASP9 MON1B KLHL29 UTS2B VAV2 KRTAP12-3 EDC4 TACC1 CST3 ALOX12 GRIN2D RBM33 OR14I1 FCAR OR4A15 CEACAM16 ISM2 SYNGR2 ACOT11 MX2
ACAN NDOR1 HSD3B7 HMHB1 IL9R XRCC3 CLCNKA OR2A2 SLC12A8 GPR150 EVC FNDC10 RIMS4 PAGE5 LINC01116 SLC37A2 CCDC86 ALDOB RSPH6A FOXD4L4 SELENOM KANK3 INHBC REG1B DYSF
FDCSP HOXD1 KIRREL2 ASTN2 OR4D10 MYBPC3 LOC100126784 CARNS1 TRH PLSCR5 INPP5F WNT9A CCDC85B C9orf57 RITA1 HRH3 NPHS2 MUC4 GPAT3 MROH6 EHD3 LRRC3B ISOC2 GNB3 SIX5
ATP8B3 TTC24 LINC00654 UGT2B11 NACC2 C11orf16 LOC439951 MGC15885 ATP10B MMP28 CACNA1I LRBA OR10C1 OR5I1 OR9Q1 CACNA1B HOXB3 ZNF804B TBX2 GABARAPL3 CEP126 SHISA5 GRIN3B TRDN VWA3A
REEP6 PARP10 MIR205HG MT1B KDELR1 DNAH17 MGAT3 PRSS57 HOXB-AS3 REEP2 ADGRF3 KSR1 TNFSF8 EGFR FAIM2 DXO PRR5 RTN3 LOC646513 TRABD2A SLC16A3 MROH1 OR5C1 NKX2-2 OR8H3
OR1N1 HEYL ZNF185 SPDEF LOC780529 LAYN IL36A NMUR2 MT1L LGR5 CASKIN1 KRTAP5-2 BEX3 ACHE UNC93B5 ATCAY CYP2D7 CYP4B1 DOK7 HAGLR MAP2K5 PPM1N HRCT1 ODAPH SLC25A25
CACNA1H MT3 CISD1 NFATC4 RASGRF2 OTP DNHD1 FUT1 EFNB3 AGT MCF2L2 TTC36 GJA10 PLCD3 KCNJ5 BCL3 REG1A CREB3L3 RTL9 MELTF WASH7P SCGB1D4 RNLS LGALS1 NEBL-AS1
TTLL3 KCNQ1 THY1 ITGA5 TLR5 CGNL1 ABCC10 DTX4 PFKFB3 CDH22 VAMP2 LRRC56 RET LINC02913 TMEM151A SPEG TRAPPC14 LPIN3 VSX2 HRC NFIC LOC100131170 PALD1 ZNF341 RAC3
OLFM4 CLCN1 DUS1L HHIPL1 CALCB FFAR1 SPRR1B TEAD3 SUPT20HL1 FRMPD3 ATP8B4 ZNF630 PLEKHF1 LINC00475 CD19 DPM2 INSL5 VPREB3 LAX1 EOLA1-DT BMP8A PDE6G PKD1 SLC9A8 ADH1C
PRSS55 STPG1 ZSCAN1 MATK C2orf42 TSPAN11 SERPINA11 SHROOM2 DMRTC1 MEDAG BCORP1 PLD3 NPSR1 CSAG3 ZNF544 GOLT1A PLK5 SHISA6 SUMF2 VCX MUCL1 FOXI3 F11 CIROZ RAMP1
OR6C74 A2ML1 THOP1 CYB561A3 RASAL1 DNM1P35 CCDC61 DCAF8L2 SEMG1 KRTAP10-8 SNED1 CDH19 MLLT1 SBK2 IL15RA CLPS LOC440180 ZNRF4 CEACAM20 SAMD11 KCNH4 PHOX2B GPHA2 BEAN1 LOC390760
DCUN1D2 GRIN2A LINC01530 GC LMAN1L MPP2 CACNA1G P2RY13 GAL ACADVL SPATA31J1 LMF2 CAMK2G DBX1 CCL16 KCTD2 IL17A ABHD17A VCX2 SLC39A13 RAD23A DHRS13 PRXL2B MFSD2A PIANP
LOC401176 SIT1 LACTBL1 LMNTD2 GATD3 CERT1 SLC22A11 DLGAP1-AS2 STAC2 R3HDML YEATS2 CALM2 GP9 MCRIP2 HTT HCP5B FAAP100 DEF6 FNDC9 HES7 TEK BASP1 TAPBP HMX1 PSME2
FAM89A TLCD1 KCNK3 HOXD8 FSTL3 TFAP2B ABCC2 CEBPB PPP3R2 SCUBE2 ZC4H2 GJA5 KCNG4 SPATA6 DISP2 NEIL2 GALT SYNGR3 LONP2 FHIP1A MAGEC2 EPDR1 TRIM74 HOXA-AS2 ENG
PFN1 ARHGEF15 DGKA APOH P2RY10 GALR3 LCN1 CIDEB NKX6-2 ZPBP LARS2 THBD MROH7 SMURF1 IL2RG KRTAP12-1 ZNF787 HOXD13 ZNF687 NLRC5 F12 POU4F1 MT1H KMT2D PAX8
CLEC3B MC1R TMEM278 CIMIP5 HAO1 BMS1P4 MYORG RPH3A TUBA3C CA4 NDUFA3 SPMAP2 OR2A14 PAGE2B LOC645752 LILRA6 LRRC4B SYT3 PMFBP1 SDHC LINC00301 ACTL7A LMTK1 CLSTN3 TOMM7
AOC3 PSMD12 DICER1-AS1 SPOCK3 FPR1 TBXA2R NKX6-1 KCNE4 IKBKG CR2 NPC1L1 WWP2 OR10H5 OR1D2 FLJ32742 FLJ38379 FBXO2 GPR132 SLC44A3 PRF1 PRLHR RILPL1 CKM IFI16 MAG
HCN4 TBC1D13 ZBTB7A PKP1 DBP SF3A2 TMEM14EP POU5F2 ANO9 PTGFR ARHGDIG LOC389033 FA2H TMEM37 EVA1B NKG7 DHX58 MCHR2-AS1 NYAP2 FGD2 PKD2L1 SCAMP5 HCRT STAP2 ZC3HC1
OR10G4 EPS8L1 NCSTN REEP5 HS3ST3B1 VTN OR10J5 EVPL EVPLL CTRL USP54 IFITM10 TMEM63C PRAP1 ADRA1B SRPRA TRIM54 APOD ULBP1 CDKN2A GLIS1 FBXL19 PRPH2 LURAP1L BAIAP2L2
CDC50B JPH2 ATG4D DES SCFD1 GPHB5 OVOL3 ATOSB STARD8 HSPA9 REXO1 PLCD4 CHRM4 CD3E CLDN9 GRIN1 ALOXE3 VENTX RAB39A ADGRB1 MECOM SLC6A4 KRTAP5-AS1 PADI2 OR2H2
CHST4 MVP EGR3 PRSS42P FUT3 GM2A GSN SUPT4H1 NAP1L5 PCP4L1 IRF8 HSFY1 ENPP7 OR6B3 CBLL2 VSX1 SSBP3 PRIMA1 FTH1 GPR158 PLD4 COLCA1 SCRG1 TMEM54 SLC25A41
ENDOD1 MAGEA12 SLC27A3 ANKRD18A AMPD3 RAPGEF3 SSTR4 GREM1 RREB1 LEPR OR8K5 ANKRD52 POMGNT2 PPP1R2B OR4D11 SOX17 HLA-J PNPLA3 NBL1 TLK1 VAC14 USP43 C5orf15 NMB TMEM130
GLG1 TRIM40 APLN TRAF7 PDK2 HNF1A FLYWCH2 OXT KIAA0087 ADGRL1 LRRC30 NRCAM ENHO GRN CPA4 LRRC69 ME1 TMEM233 ADPRHL1 CLEC4G FSTL4 FAM120C IFITM4P SLC7A10 SCX
CT47A3 HLA-E LINC01114 ZP3 ZNF677 LDHD MSRB2 ICAM5 SST INVS PLXNB3 LOC100288233 HNRNPU TPCN1 OR2H1 MARCHF10 SYN1 GABRR1 PTGER4 CSAG4 MT2A FBXO24 SPRR1A C12orf42 CCIN
SPTBN4 CHST5 CEP170B MDS2 TIGD4 DEFB135 FAM167B JUNB NEU2 PRMT2IP INTS1 NAXD TMEM125 LINC02875 CDRT15P3 MT1X SCN7A

Gene set: rostral ventral respiratory cell group
